Organism: Rattus norvegicus
Source: MSigDB C2, Enrichment Map gene sets
Note: members projected from human orthologs

Genes (18):
Akt1, Eif3a, Eif4a1, Eif4a2, Eif4e, Eif4ebp1, Eif4g1, Eif4g2, Eif4g3, Mknk1, Mtor, Pdk2, Pdpk1, Pik3r1, Ppp2ca, Pten, Tsc1, Tsc2

Pathway: BIOCARTA_MTOR_PATHWAY
